Organism: Danio rerio
Source: Gene Ontology annotations
Aspect: cellular component
Evidence codes: IBA biological aspect of ancestor; IDA direct assay; ISS sequence or structural similarity

Genes annotated directly (4):
- emc3 (ER membrane protein complex subunit 3): located in, IDA PMID:15716502
- rab13 (RAB13, member RAS oncogene family): is active in, IBA
- rab44 (RAB44, member RAS oncogene family): is active in, IBA
- spg21 (SPG21 abhydrolase domain containing, maspardin): is active in, IBA | located in, ISS

Further genes annotated to more specific terms (10):
aftpha, ap1g2, ap1m1, ap1s3a, cltb, cltca, cltcb, cltcl1, slc18a3a, slc18a3b

GO term: trans-Golgi network transport vesicle
A vesicle that mediates transport between the trans-Golgi network and other parts of the cell.
Identifier: GO:0030140
Synonyms: TGN transport vesicle; trans-Golgi network constitutive secretory pathway transport vesicle
Parent terms: is a Golgi-associated vesicle; is a transport vesicle; is a clathrin-coated vesicle
Child terms with annotated genes: trans-Golgi network transport vesicle membrane (10)
